Organism: Arabidopsis thaliana
Source: Gene Ontology annotations
Aspect: biological process
Evidence codes: IBA biological aspect of ancestor; IEA electronic annotation

Genes annotated directly (2):
- AT1G63290 (Aldolase-type TIM barrel family protein): involved in, IBA
- RPE (D-ribulose-5-phosphate-3-epimerase): involved in, IBA

Genes annotated directly: involved in, IEA (4):
RSW10 EMB3119 AT5G44520 RPI2

GO term: pentose-phosphate shunt, non-oxidative branch
The branch of the pentose-phosphate shunt which does not involve oxidation reactions. It comprises a series of sugar phosphate interconversions, starting with ribulose 5-P and producing fructose 6-P and glyceraldehyde 3-P.
Identifier: GO:0009052
Synonyms: pentose phosphate pathway, non-oxidative branch; pentose phosphate shunt, non-oxidative branch; pentose-phosphate pathway, non-oxidative branch
Parent terms: is a generation of precursor metabolites and energy; is a glyceraldehyde-3-phosphate metabolic process; part of pentose-phosphate shunt
